PRKACA
Homo sapiens, Harmonizome dataset PhosphoSitePlus Substrates of Kinases

protein kinase, cAMP-dependent, catalytic, alpha. This gene encodes one of the catalytic subunits of protein kinase A, which exists as a tetrameric holoenzyme with two regulatory subunits and two catalytic subunits, in its inactive form. cAMP causes the dissociation of the inactive holoenzyme into a dimer of regulatory subunits bound to four cAMP and two free monomeric catalytic subunits. Four different regulatory subunits and three catalytic subunits have been identified in humans. cAMP-dependent phosphorylation of proteins by protein kinase A is important to many cellular processes, including differentiation, proliferation, and apoptosis. Constitutive activation of this gene caused either by somatic mutations, or genomic duplications of regions that include this gene, have been associated with hyperplasias and adenomas of the adrenal cortex and are linked to corticotropin-independent Cushing's syndrome. Alternative splicing results in multiple transcript variants encoding different isoforms. Tissue-specific isoforms that differ at the N-terminus have been described, and these isoforms may differ in the post-translational modifications that occur at the N-terminus of some isoforms. [provided by RefSeq, Jan 2015] (NCBI Entrez Gene Database, 5566)

Link: http://www.ncbi.nlm.nih.gov/gene/5566
Set type: kinase
Association: substrate-kinase associations from low-throughput or high-throughput phosphoproteomics data
Measurement: association by data aggregation

Genes (327):
SLC4A4 BIRC5 FHIP2B PPP2R5D PKD1 PDE4D FOS NACA GSTA4 HDAC5 PRKAR2B KCNQ1 DLX3 CTNNB1 STK24 KCNA1 CDC25B PFKFB2 SNAI1 LRRK2 PDC RASGRP2 AVPR2 VDR CTPS1
ESPL1 MEF2C SYT12 KCNJ11 DUOX1 STK11 CCND1 ATP6V1A NEFL KSR1 RAP1A MYOM2 MYLK RARA ADRB2 RASSF1 PRKACA CDKN2D PPP1R1C PDE11A DES MC4R NCOA3 MEF2D BAD
PPP1R1B AKAP12 PSMC5 NEFM KCNJ13 NHERF1 CD44 PTPN12 ARFGEF1 ITPR1 MSN KCNJ2 MAP1LC3A SPTBN1 MAPT PDE10A SOX9 MAP2 TH EN2 PRKD1 NR5A2 ARHGDIA ARHGEF2 CAMKK1
TEAD1 CIITA LRP1 TRPV1 TRPM8 RPS19 DSP PLCL1 RIMS1 NDRG1 CBX3 RELA LCK DNM1L HNRNPD NFE2 TNNI3 KCNK3 CFTR TPR CYP17A1 LCP1 TFAM HSP90AA1 ABCA1
RAF1 ATXN1 PLCG1 SSB ASIC1 ERN1 ATP1A1 APPL1 DACT1 RGS18 GSK3A NOS3 TPH2 GRM5 TRPV5 POLD3 PIK3R1 IRS2 KCNJ3 OPN4 MYBPC1 TRPC6 GSK3B VASP GFPT2
FRAT1 DNAJC5 ALOX5 YWHAZ PLCB3 PAH LRP6 ITGA4 RCAN1 ITPR2 HDAC8 TPPP SLC23A2 PPP1R9B TFAP2A PPP1R14A ITCH ETV1 TP53 ETV5 GPKOW SEC14L2 MAPKAPK5 GLI1 NCOR1
ERBB2 CAD SMTNL1 NF2 MLXIPL PKD2 H3-3A CUL5 SRF SIK1 CAPN2 ITGB4 CSNK1A1 RRAD MAP4K1 TRPV4 FLNA NFATC1 SDC1 PPARGC1A GRIA1 HCN4 GMFB SREBF1 PDE3B
MARK3 SGK1 POU3F2 GFAP CASP9 DLC1 HRH1 RHOA CACNA1H CHCHD3 CREB1 CYP3A4 PPP1R14C TBXA2R AICDA VIM PTBP1 GAD1 RB1 AKAP9 AURKA PDE4B KCND2 PHOX2A MYBPC3
BRSK2 BCAM PDE4C POU5F1 CEBPB STK38 RYR2 NPR1 SUFU AQP2 SNAP25 PPP1R9A KCNN4 DCX KCNJ1 SNAPIN AKAP13 PJA2 ABCC9 IQGAP2 MARCKS PIP5K1B MIP TGM2 CREM
HSPB1 NDE1 PDE5A NDUFS4 SERPINF1 CACNA1C CA9 SYNE1 PLIN1 GNA13 GABRB1 CAVIN1 PDE3A ADRB1 TAL1 KCNA4 RASGRF1 CSK UHRF1 SRSF2 ESR1 VTN CLDN3 KCNH2 NCF1
SRI GATA4 USP20 ITPKA RET HLA-A RGS13 ADCY8 KCNJ5 RAP1B HSF1 NOXA1 NFKB1 SUN2 APOBEC3G DPYSL2 MOS DTNB HSPB8 HSPB6 EZR RGS10 DAP3 KCNK18 GATA3
DMTN PFKFB3 PLEC WEE2 GRK7 EMD GRK1 PLN LIPE LASP1 FXYD1 TAGLN2 AURKC GFPT1 KCNK9 INPP5D SIK2 NEDD4L KDELR1 HSPA1B SRSF1 STMN1 PTPN7 FYN KCNN2
SRC PDLIM4 PPM1B H1-1 ANXA1 CDK16 WT1 DYNLRB1 GLI3 ABCB1 PPP1R1A CACNG2 PDE4A VAX2 TTN H1-4 GJD2 ARPP21 RXRA PTPN5 PIN1 MCOLN1 AQP5 CRHR1 NAXE
CUX1 CSF2RB
